Disease: autosomal recessive congenital ichthyosis
Species: Saccharomyces cerevisiae S288C
Database: Alliance of Genome Resources disease annotations
Description: An ichthyosis that is characterized by autosomal recessive inheritance and abnormal skin scaling over the whole body due to a defect in keratinization.
Identifier: DOID:0060655
Synonyms: alligator skin; ARCI; congenital ichthyosiform erythroderma; congenital ichthyosiform erythroderma, dry type; congenital ichthyosiform erythrodermas; congenital ichthyosiform erythroderma, wet type
Parent terms: is a autosomal recessive disease; is a physical disorder; is a ichthyosis; is a Genetic Skin Diseases
Child terms with annotated genes: Chanarin-Dorfman syndrome (3); autosomal recessive congenital ichthyosis 1 (3); autosomal recessive congenital ichthyosis 4B (1); autosomal recessive congenital ichthyosis 5 (1); autosomal recessive congenital ichthyosis 8 (1); autosomal recessive congenital ichthyosis 9 (2); autosomal recessive congenital ichthyosis 13 (1); CHILD syndrome (1)
Evidence codes: IEA electronic annotation

Associated genes (1):
- RAD3 (TFIIH/NER complex ATP-dependent 5'-3' DNA helicase subunit RAD3): implicated via orthology, IEA based on ERCC2 (Hsa)

Further genes annotated to more specific terms (10):
- AYR1 (acylglycerone-phosphate reductase)
- CLD1 (carboxylic ester hydrolase)
- DIT2 (putative cytochrome P450)
- ECM18 (alpha/beta hydrolase family protein)
- ERG26 (sterol-4-alpha-carboxylate 3-dehydrogenase (decarboxylating))
- ICT1 (lysophosphatidic acid acyltransferase ICT1)
- LAC1 (sphingosine N-acyltransferase LAC1)
- LAG1 (sphingosine N-acyltransferase LAG1)
- SPT14 (phosphatidylinositol N-acetylglucosaminyltransferase SPT14)
- TGL1 (sterol esterase)
